# aphasia

Organism: Homo sapiens
Source: Harmonizome dataset GeneRIF Biological Term Annotations
Set type: biological term
Association: gene-biological term associations from literature-supported statements describing functions of genes
Measurement: association by literature curation

A language disorder that involves an acquired impairment of any laguage modality such as producting or comprehending spoken or written language. (Human Disease Ontology, DOID_0060046)

Genes (10):
- APOC1 (apolipoprotein C1)
- APOE (apolipoprotein E)
- APP (amyloid beta precursor protein)
- C9orf72 (C9orf72-SMCR8 complex subunit)
- FOXP2 (forkhead box P2)
- GRN (granulin precursor)
- MAPT (microtubule associated protein tau)
- OPTN (optineurin)
- PRNP (prion protein (Kanno blood group))
- TOMM40 (translocase of outer mitochondrial membrane 40)
